GO term: synapse pruning
Species: Drosophila melanogaster
Database: Gene Ontology annotations
Description: A cellular process that results in the controlled breakdown of synapse. After it starts the process is continuous until the synapse has disappeared.
Identifier: GO:0098883
Synonyms: synapse clearance; synapse disassembly; synapse elimination; synapse removal
Parent terms: is a synapse organization; is a cell junction disassembly
Aspect: biological process
Evidence codes: IMP mutant phenotype

Genes annotated directly (3):
- CG5335 (uncharacterized protein): involved in, IMP PMID:39191750
- Fmr1 (Fragile X messenger ribonucleoprotein 1): involved in, IMP PMID:18321984
- galectin (galectin): involved in, IMP PMID:39191750
